Set: MP_ABNORMAL_PURKINJE_CELL_INNERVATION
Species: Mus musculus
Database: MSigDB 2026.2.Mm, Mammalian Phenotype Ontology
Description: any structural anomaly of the supply of nerve fibers that connect to the Purkinje cells
Exact source: MP:0003894

Members (9):
Atp2b2, Cacna1a, Cacng2, Cbln1, Dner, Grid2, Phyhipl, Plcb4, Tor1a
